microRNA set: juxtaparanode region of axon (GO:0044224)
Species: Mus musculus
Database: miEAA, GO Annotations indirect mature

microRNAs (35):
mmu-let-7b-5p, mmu-miR-105, mmu-miR-124-3p, mmu-miR-129-1-3p, mmu-miR-129-2-3p, mmu-miR-136-5p, mmu-miR-150-5p, mmu-miR-15a-5p, mmu-miR-181a-5p, mmu-miR-1896, mmu-miR-26a-5p, mmu-miR-291a-3p, mmu-miR-294-3p, mmu-miR-295-3p, mmu-miR-297a-5p, mmu-miR-301b-3p, mmu-miR-302a-3p, mmu-miR-302b-3p, mmu-miR-302d-3p, mmu-miR-3064-5p, mmu-miR-3085-3p, mmu-miR-327, mmu-miR-340-5p, mmu-miR-34b-5p, mmu-miR-362-5p,
mmu-miR-425-5p, mmu-miR-5127, mmu-miR-532-3p, mmu-miR-539-5p, mmu-miR-706, mmu-miR-743a-3p, mmu-miR-743b-3p, mmu-miR-758-3p, mmu-miR-7b-5p, mmu-miR-9-5p
